MRPS26 (Homo sapiens): relations recorded in curated interaction databases

MRPS26 interacts with AARS2 (BioGRID) [PMID 34079125]; ABCC2 (BioGRID) [PMID 22939629]; ABT1 (BioGRID) [PMID 33961781]; ACAD9 (BioGRID) [PMID 32877691]; ACADM (BioGRID) [PMID 32877691]; ACAT1 (BioGRID) [PMID 32877691]; ACOT1 (BioGRID) [PMID 32877691]; ACOT2 (BioGRID) [PMID 32877691]; AFG3L2 (BioGRID) [PMID 32877691]; AIFM1 (IntAct/BioGRID) [PMID 29568061]; AK4 (BioGRID) [PMID 32877691]; ALAS1 (BioGRID) [PMID 32877691]; ALDH2 (BioGRID) [PMID 32877691]; ALYREF (IntAct/BioGRID) [PMID 30833792]; ANGEL2 (BioGRID) [PMID 32877691]; APOBEC3D (BioGRID) [PMID 33961781]; ARHGAP36 (IntAct/BioGRID) [PMID 32203420]; ATAD3A (IntAct) [PMID 22453275]; ATAD3B (IntAct) [PMID 22453275]; ATP5F1B (BioGRID) [PMID 32877691]; ATP5IF1 (BioGRID) [PMID 32877691]; ATP5MF-PTCD1 (BioGRID) [PMID 32877691]; ATP5PB (BioGRID) [PMID 32877691]; ATP5PD (BioGRID) [PMID 32877691]; ATP5PF (BioGRID) [PMID 32877691].
MRPS26 interacts with ATP5PO (BioGRID) [PMID 32877691]; ATPAF1 (BioGRID) [PMID 32877691]; AUH (BioGRID) [PMID 32877691]; AURKAIP1 (IntAct/BioGRID) [PMID 29568061, 32737313, 33961781]; BCS1L (BioGRID) [PMID 32877691]; BEND3 (BioGRID) [PMID 32877691]; BTF3 (BioGRID) [PMID 33644029]; BYSL (BioGRID) [PMID 35271311]; C1QBP (BioGRID) [PMID 22904065, 32877691]; C8orf82 (BioGRID) [PMID 32877691]; CAND1 (IntAct/BioGRID) [PMID 21145461]; CAPZB (BioGRID) [PMID 35271311]; CARS2 (BioGRID) [PMID 32877691]; CBX6 (BioGRID) [PMID 33961781]; CBY1 (BioGRID) [PMID 33961781]; CCDC59 (BioGRID) [PMID 33961781]; CCDC90B (BioGRID) [PMID 32877691]; CDC14B (BioGRID) [PMID 27432908]; CELF1 (BioGRID) [PMID 29395067]; CEP76 (BioGRID) [PMID 23443559]; CGAS (BioGRID) [PMID 30471916]; CHCHD1 (IntAct/BioGRID) [PMID 32737313, 32877691]; CIBAR1 (BioGRID) [PMID 33961781]; CLPB (BioGRID) [PMID 32877691]; CLPP (BioGRID) [PMID 31056398, 32628020, 32877691].
MRPS26 interacts with CLPX (BioGRID) [PMID 32877691]; COX15 (BioGRID) [PMID 32877691]; COX4I1 (BioGRID) [PMID 34079125]; COX5A (BioGRID) [PMID 32877691]; COX8A (BioGRID) [PMID 34079125]; CPS1 (BioGRID) [PMID 22939629]; CRYZ (BioGRID) [PMID 32877691]; CS (BioGRID) [PMID 32877691, 34079125]; CUL1 (IntAct/BioGRID) [PMID 21145461]; CUL3 (IntAct/BioGRID) [PMID 21145461]; DAP3 (IntAct/BioGRID) [PMID 20604745, 32737313, 32877691, 33961781]; DBT (BioGRID) [PMID 32877691]; DDRGK1 (BioGRID) [PMID 32807901]; DDX28 (BioGRID) [PMID 32877691]; DHTKD1 (BioGRID) [PMID 32877691]; DHX30 (BioGRID) [PMID 32877691]; DLAT (BioGRID) [PMID 32877691]; DLG3 (IntAct/BioGRID) [PMID 26496610]; DLST (BioGRID) [PMID 32877691]; DNAJA3 (BioGRID) [PMID 33957083]; DNAJC15 (BioGRID) [PMID 33957083]; DNAJC19 (BioGRID) [PMID 33957083]; DNAJC28 (BioGRID) [PMID 33957083]; DNAJC4 (BioGRID) [PMID 33957083]; DOT1L (BioGRID) [PMID 35850772].
MRPS26 interacts with DUSP11 (BioGRID) [PMID 27432908]; DYNLRB1 (BioGRID) [PMID 22939629]; ECHS1 (BioGRID) [PMID 32877691]; ECSIT (BioGRID) [PMID 32877691]; EFTUD2 (BioGRID) [PMID 28515276]; ELAC2 (BioGRID) [PMID 32877691]; ELAVL1 (BioGRID) [PMID 29395067]; ENG (IntAct/BioGRID) [PMID 31540324]; ERAL1 (IntAct/BioGRID) [PMID 20604745, 32877691, 33961781]; ERBB3 (IntAct/BioGRID) [PMID 24189400, 35384245]; ERCC6 (BioGRID) [PMID 31722399]; ETFA (BioGRID) [PMID 32877691]; ETFB (BioGRID) [PMID 32877691]; EXD2 (BioGRID) [PMID 32877691]; FASTKD2 (BioGRID) [PMID 32877691]; FASTKD3 (BioGRID) [PMID 32877691]; FASTKD5 (BioGRID) [PMID 32877691]; FBL (IntAct/BioGRID) [PMID 29568061]; FGFR1 (IntAct/BioGRID) [PMID 31980649]; FGFR3 (IntAct/BioGRID) [PMID 35384245]; FHIP1B (IntAct) [PMID 34882091]; FHIP2B (IntAct) [PMID 34882091]; FLAD1 (BioGRID) [PMID 32877691]; FZR1 (BioGRID) [PMID 33306668]; GADD45GIP1 (IntAct/BioGRID) [PMID 32737313, 32877691].
MRPS26 interacts with GAN (BioGRID) [PMID 33961781]; GATB (BioGRID) [PMID 32877691]; GATD3 (BioGRID) [PMID 32877691]; GCDH (BioGRID) [PMID 32877691]; GFM1 (IntAct/BioGRID) [PMID 32737313, 32877691]; GFM2 (BioGRID) [PMID 32877691]; GLI4 (BioGRID) [PMID 33961781]; GLS (BioGRID) [PMID 32877691]; GNL2 (BioGRID) [PMID 33961781]; GRB7 (IntAct/BioGRID) [PMID 31980649]; GRPEL1 (BioGRID) [PMID 32877691]; GRSF1 (BioGRID) [PMID 23473034, 29395067, 32877691]; GTPBP10 (BioGRID) [PMID 32877691]; GUF1 (BioGRID) [PMID 32877691]; H1-3 (BioGRID) [PMID 32877691]; H1-7 (BioGRID) [PMID 33961781]; H2AC11 (BioGRID) [PMID 33961781]; H2AC13 (BioGRID) [PMID 33961781]; H2AC15 (BioGRID) [PMID 33961781]; H2AC16 (BioGRID) [PMID 33961781]; H2AC17 (BioGRID) [PMID 33961781]; H3C1 (IntAct/BioGRID) [PMID 29568061]; H3C10 (IntAct/BioGRID) [PMID 29568061]; H3C11 (IntAct/BioGRID) [PMID 29568061]; H3C12 (IntAct/BioGRID) [PMID 29568061].
MRPS26 interacts with H3C2 (IntAct/BioGRID) [PMID 29568061]; H3C3 (IntAct/BioGRID) [PMID 29568061]; H3C4 (IntAct/BioGRID) [PMID 29568061]; H3C6 (IntAct/BioGRID) [PMID 29568061]; H3C7 (IntAct/BioGRID) [PMID 29568061]; H3C8 (IntAct/BioGRID) [PMID 29568061]; HABP4 (BioGRID) [PMID 28695742]; HADH (BioGRID) [PMID 32877691]; HADHA (BioGRID) [PMID 32877691]; HECTD3 (BioGRID) [PMID 33961781]; HEXIM1 (BioGRID) [PMID 29845934]; HINT2 (BioGRID) [PMID 32877691]; HMGB1 (IntAct/BioGRID) [PMID 29721183]; HNRNPA2B1 (BioGRID) [PMID 32877691]; HNRNPA3 (BioGRID) [PMID 22939629, 32877691]; HNRNPAB (BioGRID) [PMID 32877691]; HNRNPDL (BioGRID) [PMID 32877691]; HNRNPK (BioGRID) [PMID 32877691]; HNRNPL (BioGRID) [PMID 32877691]; HNRNPR (BioGRID) [PMID 22939629, 32877691]; HNRNPU (BioGRID) [PMID 33961781]; HNRNPUL1 (BioGRID) [PMID 32877691]; HSCB (BioGRID) [PMID 33957083]; HSD17B10 (BioGRID) [PMID 32877691]; HSDL2 (BioGRID) [PMID 32877691].
MRPS26 interacts with HSPD1 (IntAct/BioGRID) [PMID 29568061]; HTRA2 (IntAct/BioGRID) [PMID 31617661]; IARS2 (BioGRID) [PMID 32877691]; IGF2BP1 (BioGRID) [PMID 29395067]; IGF2BP2 (BioGRID) [PMID 29395067]; ILF2 (BioGRID) [PMID 22939629]; IMMP2L (IntAct/BioGRID) [PMID 31617661]; INSYN1 (BioGRID) [PMID 33961781]; IQGAP1 (BioGRID) [PMID 27684187]; JUN (IntAct) [PMID 25609649]; KBTBD7 (IntAct/BioGRID) [PMID 28514442, 33961781]; KDR (IntAct/BioGRID) [PMID 35384245]; KGD4 (BioGRID) [PMID 32877691]; KIF14 (BioGRID) [PMID 31586073]; KLF12 (IntAct/BioGRID) [PMID 35140242]; KLF15 (IntAct/BioGRID) [PMID 35140242]; KLF16 (IntAct/BioGRID) [PMID 35140242]; KLF4 (IntAct/BioGRID) [PMID 35140242]; KRR1 (BioGRID) [PMID 33961781]; L1TD1 (IntAct) [PMID 25702638]; LARP7 (BioGRID) [PMID 26725010, 29845934]; LARS2 (BioGRID) [PMID 32877691]; LETM1 (BioGRID) [PMID 32877691]; LIN28A (BioGRID) [PMID 33961781]; LIN28B (BioGRID) [PMID 33961781].
MRPS26 interacts with LMNA (BioGRID/HPRD) [PMID 16248985]; LONP1 (BioGRID) [PMID 32877691, 33961781]; LRPPRC (BioGRID) [PMID 32877691]; LRRK2 (IntAct) [PMID 31046837]; LSM11 (BioGRID) [PMID 33961781]; LYRM4 (BioGRID) [PMID 32877691]; LYRM7 (BioGRID) [PMID 32877691]; MAFB (BioGRID) [PMID 31822558]; MAP1LC3B (BioGRID) [PMID 33545068]; MAST1 (IntAct/BioGRID) [PMID 32707033]; MCAT (BioGRID) [PMID 33961781]; MCF2L2 (IntAct/BioGRID) [PMID 32203420]; MCU (BioGRID) [PMID 32877691]; MCUB (BioGRID) [PMID 32877691]; MCUR1 (BioGRID) [PMID 32877691]; MDH2 (BioGRID) [PMID 32877691]; ME2 (BioGRID) [PMID 32877691]; MEN1 (BioGRID) [PMID 35850772]; MEPCE (BioGRID) [PMID 29845934]; METTL15 (BioGRID) [PMID 32877691]; METTL17 (BioGRID) [PMID 32877691, 33961781]; MGME1 (BioGRID) [PMID 32877691]; MGST3 (IntAct/BioGRID) [PMID 22939629, 29568061]; MMAB (BioGRID) [PMID 32877691]; MMADHC (BioGRID) [PMID 33961781].
MRPS26 interacts with MOV10 (BioGRID) [PMID 22658674]; MPP1 (IntAct/BioGRID) [PMID 26496610]; MRM1 (BioGRID) [PMID 29568061]; MRM3 (BioGRID) [PMID 32877691]; MRPL1 (BioGRID) [PMID 32877691]; MRPL10 (IntAct/BioGRID) [PMID 32737313, 32877691]; MRPL11 (IntAct/BioGRID) [PMID 32737313, 32877691]; MRPL12 (IntAct/BioGRID) [PMID 20604745, 22939629, 32737313, 32877691]; MRPL13 (IntAct/BioGRID) [PMID 32737313, 32877691]; MRPL14 (IntAct) [PMID 32737313]; MRPL15 (IntAct/BioGRID) [PMID 32737313, 32877691]; MRPL16 (IntAct) [PMID 32737313]; MRPL17 (IntAct/BioGRID) [PMID 32737313, 32877691]; MRPL18 (BioGRID) [PMID 32877691, 33961781]; MRPL19 (IntAct/BioGRID) [PMID 32737313, 32877691]; MRPL2 (IntAct/BioGRID) [PMID 32737313, 33961781]; MRPL20 (IntAct/BioGRID) [PMID 32737313, 32877691]; MRPL21 (IntAct/BioGRID) [PMID 32737313, 32877691]; MRPL22 (BioGRID) [PMID 32877691]; MRPL23 (IntAct/BioGRID) [PMID 32737313, 32877691]; MRPL24 (IntAct/BioGRID) [PMID 32737313, 32877691]; MRPL27 (IntAct/BioGRID) [PMID 32737313, 32877691]; MRPL28 (IntAct/BioGRID) [PMID 32737313, 32877691]; MRPL3 (IntAct/BioGRID) [PMID 20604745, 32737313, 32877691]; MRPL30 (IntAct/BioGRID) [PMID 32737313, 32877691].
MRPS26 interacts with MRPL32 (IntAct/BioGRID) [PMID 22939629, 32737313, 32877691]; MRPL33 (IntAct) [PMID 32737313]; MRPL34 (IntAct) [PMID 32737313]; MRPL35 (IntAct) [PMID 32737313]; MRPL36 (IntAct) [PMID 32737313]; MRPL37 (IntAct/BioGRID) [PMID 32737313, 32877691]; MRPL38 (IntAct/BioGRID) [PMID 32737313, 32877691]; MRPL39 (IntAct/BioGRID) [PMID 32737313, 32877691]; MRPL4 (IntAct/BioGRID) [PMID 32737313, 32877691]; MRPL40 (IntAct/BioGRID) [PMID 32737313, 32877691]; MRPL41 (IntAct/BioGRID) [PMID 32737313, 32877691]; MRPL42 (IntAct/BioGRID) [PMID 22939629, 32737313, 32877691]; MRPL43 (IntAct/BioGRID) [PMID 32737313, 32877691]; MRPL44 (IntAct/BioGRID) [PMID 32737313, 32877691]; MRPL45 (IntAct/BioGRID) [PMID 32737313, 32877691]; MRPL46 (IntAct/BioGRID) [PMID 32737313, 32877691]; MRPL47 (IntAct/BioGRID) [PMID 32737313, 32877691]; MRPL48 (IntAct/BioGRID) [PMID 32737313, 32877691]; MRPL49 (IntAct/BioGRID) [PMID 32737313, 32877691]; MRPL50 (IntAct/BioGRID) [PMID 32737313, 32877691]; MRPL51 (IntAct) [PMID 32737313]; MRPL52 (BioGRID) [PMID 32877691]; MRPL53 (IntAct/BioGRID) [PMID 32737313, 32877691]; MRPL54 (IntAct) [PMID 32737313]; MRPL55 (IntAct/BioGRID) [PMID 32737313, 32877691].
MRPS26 interacts with MRPL57 (IntAct) [PMID 32737313]; MRPL58 (IntAct/BioGRID) [PMID 20186120, 32737313, 32877691]; MRPL9 (IntAct/BioGRID) [PMID 32737313, 32877691]; MRPS10 (IntAct/BioGRID) [PMID 32737313, 32877691, 33961781]; MRPS11 (IntAct/BioGRID) [PMID 28514442, 32737313, 32877691, 33961781]; MRPS12 (IntAct/BioGRID) [PMID 32737313, 32877691, 33961781]; MRPS14 (IntAct/BioGRID) [PMID 32737313, 32877691, 33961781]; MRPS15 (IntAct/BioGRID) [PMID 28514442, 32737313, 33961781]; MRPS16 (IntAct/BioGRID) [PMID 22939629, 32737313, 32877691, 33961781]; MRPS17 (IntAct/BioGRID) [PMID 32737313, 32877691, 33961781]; MRPS18A (IntAct) [PMID 32737313]; MRPS18B (IntAct/BioGRID) [PMID 20604745, 22939629, 32737313, 32877691, 33961781]; MRPS18C (IntAct/BioGRID) [PMID 32737313, 32877691, 33961781]; MRPS2 (IntAct/BioGRID) [PMID 32737313, 32877691, 33961781]; MRPS21 (IntAct/BioGRID) [PMID 32737313, 33961781]; MRPS22 (IntAct/BioGRID) [PMID 22939629, 26344197, 32737313, 32877691, 33961781]; MRPS23 (IntAct/BioGRID) [PMID 32737313, 32877691, 33961781]; MRPS24 (IntAct/BioGRID) [PMID 32737313, 32877691, 33961781]; MRPS25 (IntAct/BioGRID) [PMID 20604745, 32737313, 32877691, 33961781]; MRPS27 (IntAct/BioGRID) [PMID 28514442, 32737313, 32877691, 33961781]; MRPS28 (IntAct/BioGRID) [PMID 22939629, 32737313, 32877691, 33961781]; MRPS30 (IntAct/BioGRID) [PMID 32737313, 32877691]; MRPS31 (IntAct/BioGRID) [PMID 26186194, 28514442, 32737313, 32877691, 33961781]; MRPS33 (IntAct/BioGRID) [PMID 32737313, 32877691, 33961781]; MRPS34 (IntAct/BioGRID) [PMID 28514442, 32737313, 32877691, 33961781].
MRPS26 interacts with MRPS35 (IntAct/BioGRID) [PMID 22939629, 32737313, 32877691, 33961781]; MRPS5 (IntAct/BioGRID) [PMID 26186194, 28514442, 32737313, 32877691, 33961781]; MRPS6 (IntAct/BioGRID) [PMID 32737313, 32877691, 33961781]; MRPS7 (IntAct/BioGRID) [PMID 32737313, 32877691, 33961781]; MRPS9 (IntAct/BioGRID) [PMID 22939629, 32737313, 32877691, 33961781]; MRRF (BioGRID) [PMID 32877691]; MTERF3 (BioGRID) [PMID 32877691]; MTFMT (BioGRID) [PMID 32877691]; MTG1 (BioGRID) [PMID 32877691]; MTG2 (BioGRID) [PMID 32877691]; MTIF2 (BioGRID) [PMID 32877691]; MTIF3 (BioGRID) [PMID 32877691]; MTNAP1 (BioGRID) [PMID 32877691]; MTRES1 (BioGRID) [PMID 32877691]; MTRF1 (BioGRID) [PMID 32877691]; MTRF1L (BioGRID) [PMID 32877691]; MTRFR (BioGRID) [PMID 32877691]; MYC (BioGRID) [PMID 35013218]; MYCN (BioGRID) [PMID 35013218]; NCL (BioGRID) [PMID 22939629]; NDUFA12 (BioGRID) [PMID 32877691]; NDUFA2 (BioGRID) [PMID 32877691]; NDUFA5 (BioGRID) [PMID 32877691]; NDUFA6 (BioGRID) [PMID 32877691]; NDUFA7 (BioGRID) [PMID 32877691].
MRPS26 interacts with NDUFA9 (BioGRID) [PMID 32877691]; NDUFAF1 (BioGRID) [PMID 32877691]; NDUFAF2 (BioGRID) [PMID 32877691]; NDUFAF3 (BioGRID) [PMID 32877691]; NDUFAF4 (BioGRID) [PMID 32877691]; NDUFAF5 (BioGRID) [PMID 32877691]; NDUFB5 (BioGRID) [PMID 22939629]; NDUFS1 (BioGRID) [PMID 32877691]; NDUFS2 (BioGRID) [PMID 32877691]; NDUFS3 (BioGRID) [PMID 32877691]; NDUFS4 (BioGRID) [PMID 32877691]; NDUFS6 (BioGRID) [PMID 32877691]; NDUFS7 (BioGRID) [PMID 32877691]; NDUFS8 (BioGRID) [PMID 32877691]; NDUFV1 (BioGRID) [PMID 32877691]; NDUFV2 (BioGRID) [PMID 32877691]; NDUFV3 (BioGRID) [PMID 32877691]; NEDD1 (BioGRID) [PMID 23443559]; NEIL1 (BioGRID) [PMID 33961781]; NFS1 (BioGRID) [PMID 32877691]; NGRN (BioGRID) [PMID 32877691]; NIFK (BioGRID) [PMID 26186194]; NINL (BioGRID) [PMID 26485645]; NIPSNAP1 (BioGRID) [PMID 32877691]; NME4 (BioGRID) [PMID 32877691].
MRPS26 interacts with NNT (BioGRID) [PMID 32877691]; NOA1 (BioGRID) [PMID 32877691, 33961781]; NOL12 (BioGRID) [PMID 26186194]; NOP53 (BioGRID) [PMID 33961781]; NPM1 (BioGRID) [PMID 23402259, 35271311]; OGDH (BioGRID) [PMID 32877691]; OTC (BioGRID) [PMID 32877691]; PAM16 (BioGRID) [PMID 32877691]; PARL (IntAct/BioGRID) [PMID 31617661]; PDCD11 (BioGRID) [PMID 32877691]; PDE12 (BioGRID) [PMID 32877691]; PDHA1 (BioGRID) [PMID 32877691, 34079125]; PDHB (BioGRID) [PMID 32877691]; PDHX (BioGRID) [PMID 32877691]; PDK1 (IntAct/BioGRID) [PMID 29568061, 32877691]; PDPR (BioGRID) [PMID 32877691]; PLEKHG4 (BioGRID) [PMID 32203420]; PMPCA (BioGRID) [PMID 32877691]; PMPCB (BioGRID) [PMID 32877691]; PNPLA8 (BioGRID) [PMID 32877691]; PNPT1 (BioGRID) [PMID 32877691]; POLDIP2 (BioGRID) [PMID 32877691]; POLG (BioGRID) [PMID 32877691]; POLRMT (BioGRID) [PMID 32877691]; PPIF (BioGRID) [PMID 32877691].
MRPS26 interacts with PPP2CA (IntAct/BioGRID/HPRD) [PMID 16169070]; PRDX3 (BioGRID) [PMID 32877691]; PREPL (BioGRID) [PMID 32877691]; PRMT1 (BioGRID) [PMID 34728620]; PRORP (BioGRID) [PMID 32877691]; PRR3 (BioGRID) [PMID 33961781]; PTCD3 (IntAct/BioGRID) [PMID 32737313, 32877691, 33961781]; PYCR1 (BioGRID) [PMID 32877691]; PYCR2 (BioGRID) [PMID 32877691]; QRSL1 (BioGRID) [PMID 32877691]; RARA (BioGRID) [PMID 23402259, 35271311]; RBFA (BioGRID) [PMID 33961781]; RBM39 (BioGRID) [PMID 35271311]; RBM42 (IntAct/BioGRID) [PMID 28514442]; RBM47 (BioGRID) [PMID 33961781]; RBMS2 (BioGRID) [PMID 33961781]; RBMS3 (BioGRID) [PMID 33961781]; RBMX (BioGRID) [PMID 32877691]; RC3H1 (BioGRID) [PMID 30209976]; RC3H2 (BioGRID) [PMID 30209976]; RCHY1 (BioGRID) [PMID 34091597]; RECQL4 (BioGRID) [PMID 29229926]; REST (BioGRID) [PMID 27976729]; RHOG (BioGRID) [PMID 31871319]; RMND1 (BioGRID) [PMID 32877691].
MRPS26 interacts with RNF2 (BioGRID) [PMID 24457600]; RPL10 (BioGRID) [PMID 33961781]; RPL13 (BioGRID) [PMID 33961781]; RPL13A (BioGRID) [PMID 33961781]; RPL17 (BioGRID) [PMID 33961781]; RPL19 (BioGRID) [PMID 33961781]; RPL23A (BioGRID) [PMID 33961781]; RPL3 (BioGRID) [PMID 33961781]; RPL35 (BioGRID) [PMID 33961781]; RPL36AL (BioGRID) [PMID 33961781]; RPL4 (BioGRID) [PMID 33961781]; RPL6 (BioGRID) [PMID 26186194, 33961781]; RPS24 (BioGRID) [PMID 33961781]; RPS6 (IntAct/BioGRID) [PMID 29568061, 33961781]; RPS8 (BioGRID) [PMID 26186194, 33961781]; RPS9 (BioGRID) [PMID 33961781]; RPUSD3 (BioGRID) [PMID 32877691]; RPUSD4 (BioGRID) [PMID 32877691]; RYBP (IntAct) [PMID 34316702]; S100A2 (BioGRID) [PMID 33961781]; SERBP1 (BioGRID) [PMID 28695742]; SHMT2 (BioGRID) [PMID 32877691]; SIRT6 (BioGRID) [PMID 34244565]; SLC25A3 (BioGRID) [PMID 22939629]; SLC30A9 (BioGRID) [PMID 32877691].
MRPS26 interacts with SLIRP (BioGRID) [PMID 32877691]; SNRNP70 (IntAct/BioGRID) [PMID 22939629, 28514442, 29802200, 33961781]; SOX2 (IntAct/BioGRID) [PMID 23667531, 34732716, 35140242]; SQSTM1 (BioGRID) [PMID 30581152]; SRP14 (BioGRID) [PMID 33961781]; SRSF3 (BioGRID) [PMID 33961781]; SRSF5 (BioGRID) [PMID 33961781]; SRSF7 (BioGRID) [PMID 33961781]; SRSF9 (BioGRID) [PMID 22939629]; SSBP1 (IntAct/BioGRID) [PMID 22453275, 32877691]; STOML2 (BioGRID) [PMID 32877691]; SUCLA2 (BioGRID) [PMID 32877691]; SUPV3L1 (BioGRID) [PMID 32877691]; SURF1 (BioGRID) [PMID 32877691]; SURF6 (BioGRID) [PMID 33961781]; SUV39H1 (IntAct/BioGRID) [PMID 24981860]; SYK (IntAct/BioGRID) [PMID 32707033]; SYNCRIP (BioGRID) [PMID 29395067, 32877691]; TACO1 (BioGRID) [PMID 32877691]; TBRG4 (BioGRID) [PMID 32877691]; TEFM (BioGRID) [PMID 32877691]; TFAM (IntAct/BioGRID) [PMID 22453275, 32877691]; THAP3 (BioGRID) [PMID 33961781]; THEM4 (BioGRID) [PMID 32877691]; THG1L (BioGRID) [PMID 32877691].
MRPS26 interacts with THNSL1 (BioGRID) [PMID 32877691]; TIMM29 (BioGRID) [PMID 32877691]; TIMM44 (BioGRID) [PMID 32877691]; TLX2 (IntAct/BioGRID) [PMID 35140242]; TLX3 (IntAct/BioGRID) [PMID 35140242]; TMEM70 (BioGRID) [PMID 32877691]; TRA2A (IntAct/BioGRID) [PMID 26186194, 28514442, 33961781]; TRAP1 (BioGRID) [PMID 34079125]; TRIM28 (BioGRID) [PMID 29955894]; TRIM67 (BioGRID) [PMID 36215168]; TRMT10B (IntAct/BioGRID) [PMID 26186194, 28514442, 33961781]; TRMT10C (BioGRID) [PMID 32877691]; TRMT61B (IntAct/BioGRID) [PMID 29568061, 32877691]; TRUB2 (BioGRID) [PMID 32877691]; TSFM (BioGRID) [PMID 32877691]; TSR1 (BioGRID) [PMID 22939629]; TUFM (BioGRID) [PMID 32877691]; TWNK (BioGRID) [PMID 32877691]; UFL1 (BioGRID) [PMID 32807901]; UQCC1 (BioGRID) [PMID 32877691]; USP42 (IntAct/BioGRID) [PMID 19615732]; VARS2 (BioGRID) [PMID 32877691]; VIRMA (BioGRID) [PMID 29507755]; VWA8 (BioGRID) [PMID 32877691]; XRN2 (BioGRID) [PMID 29395067].
MRPS26 interacts with YBX2 (BioGRID) [PMID 33961781]; ZBTB2 (BioGRID) [PMID 33301849]; ZBTB47 (BioGRID) [PMID 33961781]; ZBTB48 (BioGRID) [PMID 33961781]; ZC3H18 (BioGRID) [PMID 29298432]; ZC3H3 (BioGRID) [PMID 26186194, 33961781]; ZC3HAV1 (BioGRID) [PMID 29395067, 33961781]; ZNF17 (BioGRID) [PMID 33961781]; ZNF324B (BioGRID) [PMID 33961781]; ZNF574 (BioGRID) [PMID 33961781]; ZNF707 (IntAct/BioGRID) [PMID 26186194, 28514442, 33961781]; ZNF764 (BioGRID) [PMID 33961781]; ZRANB1 (BioGRID) [PMID 35944360]; ZZEF1 (BioGRID) [PMID 32877691, 33961781].
MRPS26 is in a complex with AURKAIP1 (IntAct) [PMID 14681455, 25838379, 26789594, 27023846]; CHCHD1 (IntAct) [PMID 14681455, 25838379, 26789594, 27023846]; DAP3 (IntAct/CORUM) [PMID 14681386, 14681455, 25838379, 26789594, 27023846]; KGD4 (CORUM) [PMID 14681386]; LACTB (CORUM) [PMID 14681386]; MRPL1 (CORUM) [PMID 14681386]; MRPL10 (CORUM) [PMID 14681386]; MRPL11 (CORUM) [PMID 14681386]; MRPL12 (CORUM) [PMID 14681386]; MRPL13 (CORUM) [PMID 14681386]; MRPL14 (CORUM) [PMID 14681386]; MRPL15 (CORUM) [PMID 14681386]; MRPL16 (CORUM) [PMID 14681386]; MRPL17 (CORUM) [PMID 14681386]; MRPL18 (CORUM) [PMID 14681386]; MRPL19 (CORUM) [PMID 14681386]; MRPL2 (CORUM) [PMID 14681386]; MRPL20 (CORUM) [PMID 14681386]; MRPL21 (CORUM) [PMID 14681386]; MRPL22 (CORUM) [PMID 14681386]; MRPL23 (CORUM) [PMID 14681386]; MRPL24 (CORUM) [PMID 14681386]; MRPL27 (CORUM) [PMID 14681386]; MRPL28 (CORUM) [PMID 14681386]; MRPL3 (CORUM) [PMID 14681386].
MRPS26 is in a complex with MRPL30 (CORUM) [PMID 14681386]; MRPL32 (CORUM) [PMID 14681386]; MRPL33 (CORUM) [PMID 14681386]; MRPL34 (CORUM) [PMID 14681386]; MRPL35 (CORUM) [PMID 14681386]; MRPL36 (CORUM) [PMID 14681386]; MRPL37 (CORUM) [PMID 14681386]; MRPL38 (CORUM) [PMID 14681386]; MRPL39 (CORUM) [PMID 14681386]; MRPL4 (CORUM) [PMID 14681386]; MRPL40 (CORUM) [PMID 14681386]; MRPL41 (CORUM) [PMID 14681386]; MRPL42 (CORUM) [PMID 14681386]; MRPL43 (CORUM) [PMID 14681386]; MRPL44 (CORUM) [PMID 14681386]; MRPL45 (CORUM) [PMID 14681386]; MRPL46 (CORUM) [PMID 14681386]; MRPL47 (CORUM) [PMID 14681386]; MRPL48 (CORUM) [PMID 14681386]; MRPL49 (CORUM) [PMID 14681386]; MRPL50 (CORUM) [PMID 14681386]; MRPL51 (CORUM) [PMID 14681386]; MRPL52 (CORUM) [PMID 14681386]; MRPL53 (CORUM) [PMID 14681386]; MRPL54 (CORUM) [PMID 14681386].
MRPS26 is in a complex with MRPL55 (CORUM) [PMID 14681386]; MRPL9 (CORUM) [PMID 14681386]; MRPS10 (IntAct/CORUM) [PMID 14681386, 14681455, 25838379, 26789594, 27023846]; MRPS11 (IntAct/CORUM) [PMID 14681386, 14681455, 25838379, 26789594, 27023846]; MRPS12 (IntAct/CORUM) [PMID 14681386, 14681455, 25838379, 26789594, 27023846]; MRPS14 (IntAct/CORUM) [PMID 14681386, 14681455, 25838379, 26789594, 27023846]; MRPS15 (IntAct/CORUM) [PMID 14681386, 14681455, 25838379, 26789594, 27023846]; MRPS16 (IntAct/CORUM) [PMID 14681386, 14681455, 25838379, 26789594, 27023846]; MRPS17 (IntAct/CORUM) [PMID 14681386, 14681455, 25838379, 26789594, 27023846]; MRPS18A (CORUM) [PMID 14681386]; MRPS18B (IntAct/CORUM) [PMID 14681386, 14681455, 25838379, 26789594, 27023846]; MRPS18C (IntAct/CORUM) [PMID 14681386, 14681455, 25838379, 26789594, 27023846]; MRPS2 (IntAct/CORUM) [PMID 14681386, 14681455, 25838379, 26789594, 27023846]; MRPS21 (IntAct/CORUM) [PMID 14681386, 14681455, 25838379, 26789594, 27023846]; MRPS22 (IntAct/CORUM) [PMID 14681386, 14681455, 25838379, 26789594, 27023846]; MRPS23 (IntAct/CORUM) [PMID 14681386, 14681455, 25838379, 26789594, 27023846]; MRPS24 (IntAct/CORUM) [PMID 14681386, 14681455, 25838379, 26789594, 27023846]; MRPS25 (IntAct/CORUM) [PMID 14681386, 14681455, 25838379, 26789594, 27023846]; MRPS27 (IntAct/CORUM) [PMID 14681386, 14681455, 25838379, 26789594, 27023846]; MRPS28 (IntAct/CORUM) [PMID 14681386, 14681455, 25838379, 26789594, 27023846]; MRPS30 (CORUM) [PMID 14681386]; MRPS31 (IntAct/CORUM) [PMID 14681386, 14681455, 25838379, 26789594, 27023846]; MRPS33 (IntAct/CORUM) [PMID 14681386, 14681455, 25838379, 26789594, 27023846]; MRPS34 (IntAct/CORUM) [PMID 14681386, 14681455, 25838379, 26789594, 27023846]; MRPS35 (IntAct/CORUM) [PMID 14681386, 14681455, 25838379, 26789594, 27023846].
MRPS26 is in a complex with MRPS5 (IntAct/CORUM) [PMID 14681386, 14681455, 25838379, 26789594, 27023846]; MRPS6 (IntAct/CORUM) [PMID 14681386, 14681455, 25838379, 26789594, 27023846]; MRPS7 (IntAct/CORUM) [PMID 14681386, 14681455, 25838379, 26789594, 27023846]; MRPS9 (IntAct/CORUM) [PMID 14681386, 14681455, 25838379, 26789594, 27023846]; PTCD3 (IntAct) [PMID 14681455, 25838379, 26789594, 27023846].